# response to ethanol

Organism: Macaca mulatta
Source: Gene Ontology annotations
Aspect: biological process
Evidence codes: IEA electronic annotation; ISS sequence or structural similarity

Any process that results in a change in state or activity of a cell or an organism (in terms of movement, secretion, enzyme production, gene expression, etc.) as a result of an ethanol stimulus.

Genes annotated directly (1):
- SOD1 (superoxide dismutase 1): involved in, ISS

Genes annotated directly: involved in, IEA (6):
GOT2, GRIN1, GRIN2A, GRIN2B, GRIN3A, TH

Further genes annotated to more specific terms (6):
CRHBP GLRA2 GLRA1 OPRM1 ADCY7 DBH

Identifier: GO:0045471
Parent terms: is a response to alcohol
Child terms with annotated genes: behavioral response to ethanol (3); cellular response to ethanol (3)
